# GO0010740 positive regulation of intracellular protein kinase cascade

Organism: Homo sapiens
Source: miEAA, miRWalk GO mature

microRNAs (46):
- hsa-miR-107
- hsa-miR-150-5p
- hsa-miR-126-3p
- hsa-miR-124-3p
- hsa-miR-9-5p
- hsa-miR-15b-5p
- hsa-miR-361-5p
- hsa-miR-520g-3p
- hsa-miR-18a-5p
- hsa-miR-383-5p
- hsa-miR-15a-5p
- hsa-miR-503-5p
- hsa-miR-106a-5p
- hsa-miR-134-5p
- hsa-miR-200c-3p
- hsa-miR-335-5p
- hsa-miR-424-5p
- hsa-miR-302d-3p
- hsa-miR-145-5p
- hsa-miR-20a-5p
- hsa-miR-140-5p
- hsa-miR-34b-5p
- hsa-miR-378a-3p
- hsa-miR-21-5p
- hsa-miR-29c-3p
- hsa-miR-34a-5p
- hsa-miR-133a-3p
- hsa-miR-29b-3p
- hsa-miR-205-5p
- hsa-miR-147a
- hsa-miR-330-3p
- hsa-miR-7-5p
- hsa-miR-34b-3p
- hsa-miR-504-5p
- hsa-miR-125a-5p
- hsa-miR-106b-5p
- hsa-miR-372-3p
- hsa-miR-20b-5p
- hsa-miR-17-5p
- hsa-miR-520h
- hsa-miR-101-3p
- hsa-miR-373-3p
- hsa-miR-200b-3p
- hsa-miR-16-5p
- hsa-miR-93-5p
- hsa-miR-195-5p
